Set: suppression of viral release by host
Species: Homo sapiens
Database: Harmonizome dataset GO Biological Process Annotations 2025
Link: http://amigo.geneontology.org/amigo/term/GO:0044790
Set type: biological process
Association: gene-biological process associations from curated gene annotations
Measurement: association by literature curation

Genes (15):
- MARCHF2 (membrane associated ring-CH-type finger 2)
- MID2 (midline 2)
- PML (PML nuclear body scaffold)
- RNF103-CHMP3 (RNF103-CHMP3 readthrough)
- TRIM11 (tripartite motif containing 11)
- TRIM13 (tripartite motif containing 13)
- TRIM15 (tripartite motif containing 15)
- TRIM21 (tripartite motif containing 21)
- TRIM26 (tripartite motif containing 26)
- TRIM28 (tripartite motif containing 28)
- TRIM32 (tripartite motif containing 32)
- TRIM35 (tripartite motif containing 35)
- TRIM5 (tripartite motif containing 5)
- TRIM8 (tripartite motif containing 8)
- VAPB (VAMP associated protein B and C)
